axial mesoderm development
Homo sapiens, miEAA, miRPathDB GO Biological process mature

microRNAs (2):
hsa-miR-3660, hsa-miR-4526
